Disease: Fibrocystic Disease of Pancreas
Species: Homo sapiens
Database: DisGeNET, curated associations
UMLS: C1527396
Class: Disease or Syndrome

Associated genes (9):
- CFTR (CF transmembrane conductance regulator): score 0.33; CTD; 15 papers
- ENG (endoglin): score 0.30; CTD; 1 papers
- FCGR2A (Fc gamma receptor IIa): score 0.30; CTD; 0 papers
- SCNN1A (sodium channel epithelial 1 subunit alpha): score 0.30; CTD; 2 papers
- SCNN1B (sodium channel epithelial 1 subunit beta): score 0.30; CTD; 2 papers
- SCNN1G (sodium channel epithelial 1 subunit gamma): score 0.30; CTD; 1 papers
- TGFB1 (transforming growth factor beta 1): score 0.30; CTD; 0 papers
- TNFRSF1A (TNF receptor superfamily member 1A): score 0.30; CTD; 1 papers
- DCTN4 (dynactin subunit 4): score 0.30; CTD; 1 papers
